Organism: Homo sapiens
Source: ChEA3 tissue library, breast
Content: genes co-expressed with the factor in samples of this tissue

Co-expressed genes (300):
GAS2L1, ST6GALNAC6, SYN2, PLEKHG5, RP11-106M3.2, RP11-541H12.1, NANOGP7, CTD-3187F8.12, AC068042.1, KRT8P27, STK25P1, NT5C1A, CTD-2533K21.2, CCT8L2, OR6K6, RP1-48J14.1, UNC93B8, RP11-211N8.6, RP11-174E22.2, ATP5PBP6, KRTAP9-7, DUX4L37, OR4C3, LL22NC03-22A12.9, OR10AH1P,
RP11-560A7.1, RP11-815I9.3, GU182352.1, RP11-182E14.1, SOCS2P1, RP11-81A22.5, CICP5, RP11-162O12.1, RESP18, RP13-254B10.1, AC008746.10, IGLVIVOR22-2, RP11-314N2.2, RP11-339B21.8, RP11-166N6.1, AXIN1, HAUS8P1, CTC-425K20.1, AC009892.2, PRSS46P, CEACAM21, RP11-552O4.2, BEND5, AC005255.5, MTCYBP19,
RP11-452D2.1, RP11-192B18.1, CT47A6, FDPSP8, HMGN2P28, RCC2P8, PVALEF, ATG14, BECN2, TRPC7, RP11-66N11.6, GS1-466O4.3, IZUMO4, AC005034.2, LL22NC03-48A11.14, SDCBP2P1, DUX4L17, OR3A3, RP11-12P19.2, WIZP1, B3GNT6, RP11-486E2.1, RP11-196G18.1, FKBP4P2, RPL23AP14,
DUX4L26, RP11-26C10.1, DUX4L27, RP11-312J18.7, MTND6P19, UGT1A13P, RP11-591L14.1, CCER1, COX15, OR6Q1, EXOSC4, CABP2, ST13P11, MAF1, CICP26, RP11-235P11.1, SPAG11A, CLCNKB, TMED10P2, AARS1P1, IGLV2-28, RP13-177J6.3, SOAT2, CCT8L1P, ST7L,
KY, OR4C45, HMGN1P32, AMMECR1LP1, UNC93B2, H2BW2, CIMAP1D, TMEM198, AC027612.1, PRDX2P1, ACE3P, KRTAP6-1, REN, RP1-102E24.6, OR51F1, CTC-339O9.2, RGS8, SLC25A3P1, SLC22A13, ZNF362, DLGAP3, AC016700.4, SLC4A3, RPL36AP39, RP11-188C12.2,
HLA-DQB3, OR52H1, LIN28AP2, CCIN, RP11-568G11.5, RP11-147K6.1, RP11-820I16.2, RBM22P5, RP11-335L23.2, GS1-124K5.9, NOP56P2, RP1-52J10.9, KRT18P50, OR13E1P, RP11-322N21.2, ECM1P1, CA10, AC139143.2, TRPC3, AC008694.3, RPS4XP1, JAKMIP2, CEACAM16, AC093724.2, RP11-231I13.2,
ASPG, NALF2, RP11-281P11.1, WBP1LP7, OR4A15, SLC31A1P1, ATP6V0CP1, OR3A2, KIAA0586, KAT5, MYLK2, DUX4L35, PPP2R3B, EFCAB14P1, VPS16, RP11-872D17.8, AC092610.12, BOLL, FER1L5, CLDN17, RP11-718M20.5, VSTM5, RP11-478C6.1, RP3-431P23.2, RP11-481L19.2,
KRT8P42, OR6B1, HINT2P1, USP49, SLC25A6P5, RP11-76N22.1, RP11-46A10.6, FGFR3P1, ELOCP24, CTD-3051L14.14, C1QL1P1, BICD1P1, PPIAP13, ADRB3, RP11-291C6.1, ABHD17AP8, CPXM1, GSTO3P, RP11-626I20.1, KB-1517D11.2, MKRN2OS, ULK4P2, MBOAT4, GXYLT1P4, GALR2,
YPEL5P1, RP11-270M14.1, KRT78, OR4C10P, SLC66A2, FAM166AP4, USP17L4, OR11I1P, CH507-254M2.5, EXOC7P1, RP11-501H19.2, PRRT1, RSBN1, TRIM7, AC091813.2, RP11-80F22.8, PSMC1P6, RPL7L1P11, KRI1, MYL6BP1, PLA2G5, WI2-2118C23.2, GFRA3, FBXO10, HTR3A,
RP11-88I21.1, KIF25, PSMC1P3, NTF3, RP11-51E20.1, GNL2P1, RP11-309L24.6, SLC17A8, ZSCAN5C, TRIM51FP, RP11-692E14.1, KRT33B, TRAV20, PABPC5, AC008268.2, ADGRA1, RP3-461F17.2, RP11-1081L13.5, CATIP, TEX22, AC103563.7, NR2E3, CAV3, RPS3AP50, DNAAF8,
OR9G1, IGHVII-53-1, SLC10A2, PIM1, TNK1, SCTR, COASY, MAPKAPK2, RCBTB2P1, SPMIP6, PHF2P2, ZNF705D, OR7E46P, CCDC200, AMN, YBX1P7, OR5D18, OR4K12P, CACNA2D2, MROH4P, RP11-390F4.2, NHERF4, CTAG1B, VTI1BP3, AC007559.1,
SNX19P1, RP11-40A7.2, TSNARE1, KRT8P31, GAPDHP44, OR2AI1P, PRSS30P, MOG, VPREB1, DNAI2, DUX4L34, RP11-30M20.1, PHB1P18, CH17-262O2.1, FAM166AP7, CLUHP8, TMEM151B, CTA-268H5.9, RP11-342F21.1, TECTA, RTP5, RFX4, GNGT2, RP11-857B24.3, RXFP3

Transcription factor: THRA (thyroid hormone receptor alpha)
